Organism: Bos taurus
Source: Gene Ontology annotations
Aspect: biological process
Evidence codes: IEA electronic annotation

Genes annotated directly (1):
- SPRY2 (sprouty RTK signaling antagonist 2): involved in, IEA

Further genes annotated to more specific terms (60):
HRG RTN4 EPHA4 MYLIP NGEF ODF2L LPAR1 FKBP4 MAP2 EPHA7 FIGNL2 INPP5F PRKCD RAPGEF2 GDI2 CDKL3 EVL GORASP1 TRIM32 CDK10 THY1 PFN2 LIMK2 DIP2B GAK
WDR44 RTN4RL1 CIB1 FYN PTPRS EFNB3 SEMA3G SNAPIN SPOCK1 NEU4 TESK1 ARPIN ZNF365 CRMP1 MAG EFNB2 YAP1 LIMA1 MPHOSPH9 LUZP1 MGARP AKT1 LRP4 KIAA0319 TSKU
CCP110 MT3 SLIT2 KANK1 MARCHF7 GDI1 BAG5 APOE ZNF296 EFNA1

GO term: negative regulation of cell projection organization
Any process that stops, prevents, or reduces the frequency, rate or extent of a process involved in the formation, arrangement of constituent parts, or disassembly of cell projections.
Identifier: GO:0031345
Synonyms: down regulation of cell projection organization; down-regulation of cell projection organization; downregulation of cell projection organization; negative regulation of cell projection organisation
Parent terms: is a regulation of cell projection organization; is a negative regulation of cellular component organization
Regulates: negatively regulates cell projection organization
Child terms with annotated genes: negative regulation of neuron projection development (38); negative regulation of dendrite morphogenesis (2); negative regulation of plasma membrane bounded cell projection assembly (20); negative regulation of lamellipodium organization (3); negative regulation of dendritic spine maintenance (1)
